Organism: Schizosaccharomyces pombe
Source: PomBase single-locus phenotype annotations

Genes whose perturbation gives this phenotype (1):
- pap1 (DNA-binding transcription factor, oxidative stress-responsive Pap1/Caf3): pap1delta (deletion, cell growth assay) PMID:24118096

Phenotype: sensitive to nitrite
A phenotype observed in the vegetative growth phase of the life cycle in which cells show increased sensitivity to nitrite ions. Cells stop growing (and may die) at a concentration of nitrite ions that allows wild type cells to grow.
Identifier: FYPO:0003275
Synonyms: hypersensitive to nitrite; sensitive to nitrite during vegetative growth; sensitive to nitrite ions
Parent terms: is a increased sensitivity to chemical during vegetative growth
